# CYTISINE

Organism: Homo sapiens
Source: DSigDB
Evidence: PubChem bioassay activity

Targets (1):
- CYP1A2 (cytochrome P450 family 1 subfamily A member 2)
